developmental and epileptic encephalopathy 101
Danio rerio, Alliance of Genome Resources disease annotations

A developmental and epileptic encephalopathy characterized by early infantile epileptic encephalopathy and severe global developmental delay that has material basis in homozygous mutation in the GRIN1 gene on chromosome 9q34.

Identifier: DOID:0070387
Synonyms: DEE101; early infantile epileptic encephalopathy 101
Parent terms: is a autosomal recessive disease; is a developmental and epileptic encephalopathy
Evidence codes: IEA electronic annotation; TAS traceable author statement

Associated genes (2):
- grin1a (glutamate ionotropic receptor NMDA type subunit 1a): implicated via orthology, IEA based on GRIN1 (Hsa)
- grin1b (glutamate ionotropic receptor NMDA type subunit 1b): implicated via orthology, IEA based on GRIN1 (Hsa) | implicated, TAS (s3020) PMID:41118267
